Organism: Sus scrofa
Source: Gene Ontology annotations
Aspect: biological process
Evidence codes: IEA electronic annotation

Genes annotated directly (1):
- SFRP1 (secreted frizzled related protein 1): involved in, IEA

Further genes annotated to more specific terms (2):
SMAD2, SMAD6

GO term: dorsal/ventral axis specification
The establishment, maintenance and elaboration of the dorsal/ventral axis. The dorsal/ventral axis is defined by a line that runs orthogonal to both the anterior/posterior and left/right axes. The dorsal end is defined by the upper or back side of an organism. The ventral end is defined by the lower or front side of an organism.
Identifier: GO:0009950
Synonyms: dorsal-ventral axis specification; dorsoventral axis specification
Parent terms: is a axis specification; part of dorsal/ventral pattern formation
Child terms with annotated genes: zygotic specification of dorsal/ventral axis (2)
